Organism: Homo sapiens
Source: Harmonizome dataset COMPARTMENTS Curated Protein Localization Evidence Scores (part 2 of 2)
Set type: cellular component
Association: protein-cellular component associations by integrating evidence from manual literature curation
Measurement: association by literature curation

Genes, continued:
H4C5, H4C4, H4C12, H4C11, H4C9, H4C8, H4C13, CTBP1, CTBP2, GTF3C1, GTF3C6, GTF3C5, GTF3C4, EEF1D, ADAM8, WASH6P, INHA, SEBOX, PTF1A, TMEM67, ZFPM1, NOP14, NOX1, AHR, TADA2B,
KIF9, AP3M2, CEP250, RB1, MAT2A, GUCY1B1, FTH1, KLHL2, TCTN2, TCTN1, UBQLN1, SNTA1, ULK1, BMAL1, ZNRF2, MYBBP1A, PSMD5, NACA3P, RABGGTB, RABGGTA, YEATS2, HDAC4, CTNNA1, TOMM40, NLRC4,
KCNA6, STT3B, STT3A, RAD21L1, PNN, HBE1, SUPT20H, AKIRIN2, DYNC1LI2, PKD2, KCNK6, KCNK1, GTF2F1, H3-3B, H3-3A, GFI1B, CTNNBIP1, RABGAP1, FOXH1, KRT2, KRT8, NUFIP1, HP, IL13RA1, LMNB1,
DES, KRT17, KRT15, KRT19, SPATS2L, KCNC1, KCNC3, GRIA3, GNG3, ACVR2A, ACVR2B, CYBB, CYBA, KPNA5, KPNA4, KPNA3, KPNA1, ARFGEF2, ELANE, ACLY, EIF4E3, ACTR1B, ACTR1A, PTPA, UBE4A,
TBCD, TBCC, PSMB10, H3C2, H3C3, H3C1, H3C7, H3C8, H3C4, H3C6, H3C12, H3C10, H3C11, CDH2, SCN3B, IPO7, IPO4, IPO5, RAD21, AP1S2, GHR, JUP, NPAS2, PURB, PURA,
TIMM10B, FGF13, VCAM1, KCNJ11, KCNJ14, PARP1, BCAS3, CACNA2D4, PIK3R6, PIK3R5, PIK3R1, SLC51A, SLC51B, TOMM40L, GATAD2B, KCNH4, KCNH1, KCNH2, PRKAR1A, TIMM50, HLA-DMA, SYNRG, CCNK, NCKAP1, GSTP1,
AP4M1, SDHA, SDHB, SDHD, TOMM7, GLMN, KIF18B, ATP6V1C1, CNST, TTF2, POU5F1, PGM5, FAF2, CDC20, PXN, GNB2, GTF2A1, GTF2A2, RP1, SGIP1, KIF1B, COPB1, MKS1, MICU2, MICU1,
NEFM, HAX1, SSPN, DBT, MED6, AXIN2, CD34, TOPORS, FXYD2, HIGD1A, EIF2S2, PPP4R1, MAP3K7, IGHA2, IGHA1, TP53, IL23A, FBXL4, TOMM22, SGCG, SGCA, SGCZ, LHX1, APPBP2, CLCF1,
ANG, OSMR, ABCA7, SCN8A, DERL1, THEMIS, INTS2, INTS1, INTS7, INTS6, INTS5, INTS4, INTS9, INTS8, MYL6, MYL5, MYL2, MYL3, MYL1, MYL9, MPP7, SNTG1, SNTG2, CHRNB1, CHRNB3,
PLXNA3, PLXNA2, PLXNA1, PLXNA4, ATP5MC3, ATP5MC2, CSNK2A1, ATP1A2, DPYSL3, HLA-DPA1, VCP, CPLX1, CHML, MYO1B, JCHAIN, DR1, CHD3, CHD5, CAPG, PRDM16, REPIN1, IL6ST, DBNL, CFAP263, CDK12,
CDK13, BFSP2, BFSP1, HLA-DRB1, FN1, IL6R, PRKAA1, SPEN, TIMM8B, AGFG1, HBD, HBZ, TUSC3, STX5, KIF22, NECAP2, COPG1, GTPBP1, TRIM40, IGHM, MCU, MDM2, TIMM9, KCNE2, KCNE1,
KCNE5, C1QB, SERPINF2, MYL6B, CD74, PPP2R3B, TMEM216, TGFBR2, TGFBR1, H4C16, EIF4G3, EIF4G1, CACNB2, CACNB1, CACNG1, INA, NAA16, NAA10, PDE3B, SDCBP, TOMM70, NXT1, ESPN, SCN5A, MRE11,
VAMP7, MYOM1, FBXO2, TAL1, CORO1B, MID2, MID1, CC2D2A, ASPH, UBE2V2, ATP1B2, ATP1B3, ATP1B1, SEC61B, GRIA2, GRIA1, EML2, EML1, HLA-DPB1, GCSH, STAU1, DNALI1, GFAP, CACNA1H, CACNA1B,
CACNA1E, HIF1A, ABCF2, PAX2, KCNJ3, KCNJ2, KCNJ1, KCNJ6, KCNJ5, KCNJ4, KCNJ8, ATP5MK, NCOR2, CACNG5, LMO2, GJB1, GJB2, ATG13, BCS1L, PPP1R10, MYBPC3, USF1, CCNB1, TCF7L2, TCHP,
NCF2, KCNB2, CNTNAP2, GABBR2, SOX17, TNK2, ZDHHC9, HES6, KPNB1, PKP1, NOXO1, CRB2, ADRB2, FGL1, FGL2, EPS8L1, EPS8L2, NUP50, NUP54, MOCS2, ATP5MJ, RHOQ, BSND, H4C15, H4C14,
SCN2A, ASF1A, ASF1B, CEP63, RNH1, BMF, BNIP1, CHRND, CHRNE, CDH1, MYL11, RAE1, WIPI2, ATP6V1A, CYB5R3, TGFBR3, SOX2, INHBA, ABCC8, ABCC9, GOLGA7, TIMM23, COX4I2, ODAD1, SIX1,
GJA1, GJA5, GJA8, CISD2, TIMM17B, TIMM17A, PIGA, PIGK, SAP18, AKAP6, AKAP9, GOSR1, SRP9P1, ERBB2, DPF3, DPF1, CLTB, PRKAG1, PRKAG2, DNAI2, OR2A4, E2F1, GTF3C3, GTF3C2, IL12RB1,
ATP6AP1, RBBP8, NARF, TENT2, CDC6, MTNR1A, EIF4A2, KCNC4, CACNA1G, MBD3, MBD2, PYDC1, CRLF1, AGL, CLIP2, KCNG2, GAS2, SCN10A, WASHC2A, SH3PXD2B, CD79A, CATSPER4, CATSPER1, CATSPER2, CATSPER3,
CATSPERD, CATSPERG, ATP12A, TMEM231, SUMO1, HCN2, TMEM17, HLA-DRA, CDK6, KAT14, PHKA2, IL6, RB1CC1, ARID4A, UBXN7, UBXN1, HBQ1, BAZ2A, GDF11, MYH11, MYH14, LEF1, IVNS1ABP, RANBP9, CAPRIN2,
GUCY1A1, TIMM13, FAM186B, PSME2, PSME3, PSME1, EXOC3L1, CDKN2A, CACNG2, CACNG4, ID2, BAK1, CNTFR, SASH1, BCKDHA, C7, NFKBIA, SRP9, SRPRA, POLR1G, MSH3, COPA, COPE, PALLD, NOXA1,
DAD1, KIFAP3, MBIP, STRN3, MVB12B, MVB12A, AIMP1, OSTC, SNUPN, GATA1, CCND3, DYNLRB2, DYNLRB1, C1QA, CLOCK, KCND3, MAGI2, THBS1, AP1G1, ACTL6B, HSPA2, PPP2R2D, TTK, RPN1, RPN2,
NUTF2, CATSPERB, VDAC1, ADRB3, ATG3, ANO6, APOBEC3D, APOBEC3G, APOBEC3F, SLC1A4, RSPH4A, MCUB, CNIH3, CNIH2, ADD2, ADD1, KRT80, STX16, HEY2, SUMO3, KCNQ5, KCNQ2, KCNQ3, KCNQ1, PLN,
LDB1, ATP5MC1, MYH3, MYH4, PHF10, SUGT1, CAPN3, RNF144B, LAT, TBCE, TUBGCP2, HPS5, HPS4, HPS6, HPS1, HPS3, SUDS3, EIF4H, EIF4B, HAT1, NHLH2, NIN, PDE4D, BET1L, IGKV3-20,
BTBD1, HLA-DQB1, HLA-DQB3, NICN1, IFT81, IFT88, PCNT, GAS2L3, KRTAP26-1, KRT39, KRT32, KRT35, KRT34, KRT37, KRT36, NUP188, HFE, GPR142, HLA-B, HLA-G, HLA-F, IFT70A, IFT70B, IFT46, MAP1LC3B2,
KRT33B, KRT33A, MYO19, CALR, CSF1R, MYH7B, EMD, UBA2, MYO15A, TP63, USP14, IFFO1, KLC3, KLC4, NUDC, KIFC2, KIFC3, KIFC1, RUSC1, TPPP3, GLRB, TXNL1, DCTN6, DCTN5, LRP6,
STIM1, C8B, C8G, PTPN20, HLA-DQA1, HLA-DQA2, CHRNA1, IGF1, KRTAP17-1, KIF16B, RMDN2, RMDN1, MTUS2, VTI1A, TEKT1, TEKT3, TEKT2, TEKT5, TEKT4, KCNN4, NUP155, KCNT2, KIF3C, GABRR1, GABRR2,
GABRR3, CBX5, BUD13, POLR3K, WDR47, KIF21A, JAKMIP1, TPGS2, TPGS1, NUP210, UBE3C, UBE3A, KRT222, DYNC2LI1, KIF6, KIF7, POM121, KIF21B, ULK2, ULK3, KRT38, KRTAP20-3, KRTAP20-4, SYNC, RARG,
GABRB1, GABRB3, DNAH14, DNAH10, DNAH12, TUBA8, B2M, MYO3B, MR1, RFX3, IGFBP3, IGFBP5, CLIC6, CLIC4, CLIC5, CLIC2, CLIC3, CLIC1, KRTAP19-2, KRTAP19-3, KRTAP19-1, KRTAP19-6, KRTAP19-7, KRTAP19-4, KRTAP19-5,
KRTAP19-8, PKD1, GNA14, GNA12, GNA13, GNA11, MYOD1, LRRC49, KRT9, EIF5A2, KRTAP21-3, KRTAP21-2, KRTAP6-3, TTYH1, TTYH2, TTYH3, DMAC2L, GABRP, KRT12, GABRE, GABRD, GNG2, DIABLO, KRTAP25-1, PBXIP1,
KIF4B, ARPC4, TBCB, TBCA, BCKDK, DISC1, HLA-C, HLA-E, BOD1, PIK3C2B, PIK3C2A, PIK3C2G, MYBPH, STARD9, KIF26A, KIF26B, NOS1, LCP1, CEP170, TUBAL3, REEP3, REEP4, IFT38, CLCNKA, CLCNKB,
INVS, DLG4, GABRG3, GABRG2, GABRG1, TUBD1, GRIK1, GRIK2, GRIK3, GRIK4, GRIK5, GLRA1, POLR1F, KRTAP8-1, USH2A, PMS1, PMS2, IFT54, KRT40, DNAH6, DNAH5, DNAH9, IFT52, IFT57, KIF17,
KIF12, KIF1A, KIF1C, TCF4, TCF7, KRTAP13-4, KRTAP13-1, KRTAP13-2, KRTAP13-3, FXYD3, FXYD1, TRAF2, TRAF3, TRAF5, POLR1D, POLR1E, KRTAP20-2, KRTAP20-1, ENG, TOP2B, ECPAS, DNAH11, SPAG6, GABARAP, KCNU1,
MYL4, TSNARE1, POLR1H, ATP2A1, IFT80, CLCN2, CLCN1, MYO1H, MYO1G, MYO1D, MYO16, MYO10, MID1IP1, RASSF3, RASSF5, GRIN2C, GRIN2D, HLA-DRB3, HLA-DRB4, HLA-DRB5, GNAQ, GNAZ, GNAL, BIRC2, NUDCD2,
STX8, STX3, STX7, KIF2B, KIF25, KIF27, TTLL1, TTLL9, TTLL8, TRDN, GLRA3, GLRA2, GLRA4, YKT6, GNAO1, GNAT1, SAMM50, IRS1, CYLD, MYOM2, WASF1, WASF2, FSD1, LDLRAP1, GABRA5,
GABRA4, GABRA6, GABRA1, GABRA3, GABRA2, EML3, EML6, EML4, EML5, TUBB1, CLCC1, ASB14, CFAP20, RCSD1, IFT172, EHHADH, KATNAL1, KATNAL2, ATG12, MYBPC2, MYBPC1, TCF7L1, CASP4, KRT28, KRT23,
KRT26, KRT27, KRT24, KRT25, KRTAP21-1, PKP2, IFT74, KRTAP27-1, SLC26A6, POM121C, TP73, RP1L1, POLA2, SEPTIN7, SEPTIN6, SEPTIN2, MYO7B, STAU2, DNM1, DNM3, RAD23A, MLH3, MLH1, TUBE1, SPAG17,
ATP6V1B1, ERBB3, SHC1, DNAI1, FEZ1, GABRB2, NKX2-5, GNAI2, GNAI3, GNAI1, POMP, IFT27, IFT20, MAP1LC3A, MAP1LC3C, MAP1LC3B, NEXMIF, TUBA3C, TUBA3E, TUBA3D, FIGN, DDX19A, PIK3C3, CD40, KRTAP22-1,
KRTAP22-2, STXBP5, NINL, KRTAP23-1, MYH15, NAV1, LZTS2, KCNT1, MYOG, GABARAPL1, GABARAPL3, DVL1, NUP58, ATP2B4, PIK3CB, CEP57L1, KRTAP6-2, KRTAP6-1, BCKDHB, C9, C6, C5, KRTAP15-1, DNAL4, DYNLT2,
BEST3, BEST2, BEST1, BEST4, MYO18A, PTK2B, CSF1, TUBA4B, CARMIL1, TOP1, SHROOM3, SHROOM2, SHROOM1, KIF5A, KIF5B, KIF5C, VDAC3, VDAC2, NEDD4, LMNTD1, ANO1, ANO2, GRID1, GRID2, STX10,
STMN1, HTRA2, SPRY2, CEP170B, FKBP4, KIF13A, KIF13B, MYO5C, MYO5A, COA8, PTH1R, ITGA6, ITGA7, IGF2R, PRKAR2B, ITGA2B, KRTAP2-3, KRTAP2-2, KRTAP2-1, RAD9B, RAD9A, PTPN12, PTPN11, HOXA10, KRTAP11-1,
FCER1G, GGA1, GGA3, GGA2, GJC2, GJC3, GJC1, SNAP91, ZPBP, HOXB13, SYP, IFT56, ENO1, ENO3, ENO4, FKBP15, FBXO15, CNGB1, KRTAP1-1, KRTAP1-3, KRTAP1-4, KRTAP1-5, OTULIN, SHANK1, CDC37,
LAMB3, GJB6, ADCY2, MEIS1, KCNA7, BHMT, KRTAP29-1, RIPK3, GDI1, RBPJL, RAPGEF3, KRTAP3-2, KRTAP3-3, KRTAP3-1, IGBP1, ZFP42, CATSPERE, KCTD12, KCTD16, KRTAP10-7, KRTAP10-6, KRTAP10-3, KRTAP10-2, KRTAP10-1, AIF1,
EEF1A2, GCHFR, SIPA1, TAF4B, EIF4EBP1, RGS4, RGS6, RGS7, RGS9, CAB39, GTF2H5, LHX3, SCN1A, GLUL, LYN, MYO15B, FERMT2, CARMIL2, IFFO2, SIGLEC15, NLGN1, YWHAB, YWHAE, ROCK2, DCTN4,
KCNA10, NEIL2, SCN9A, KCNV2, KCNV1, TEAD3, HK3, TBX2, CHRNA9, TRAPPC1, TRAPPC3, TRAPPC5, TRAPPC4, CDCA5, ZNF335, ENO2, CARHSP1, ZEB1, GTF2A1L, P2RX1, DSP, CAPZA3, NFATC1, NFATC4, NRIP1,
VTI1B, SH3GLB1, HELT, FOS, KRT6B, KRT6A, MS4A2, KANSL1L, RASGRP3, LRRN3, NEDD1, DAB2, COX6A1, COX6A2, MAGEE1, SNX31, ATP6V1E2, KRTCAP2, HUS1B, SSR3, BECN1, CREG1, TAF7L, NPHS1, SRA1,
KCNF1, EPS15L1, TCIRG1, SCN11A, EEA1, KXD1, CNTNAP1, KLF4, RARS1, RCOR2, SALL4, SALL1, NOX3, NOX4, HSPA1L, SCFD1, AP3M1, ABT1, DNM1P46, AQP4, AQP2, KCNS2, KCNS3, ARNT2, HDAC7,
PHKB, AP4B1, ZFAND2A, STON2, RNF111, SMAD9, PMS2P3, PMS2P5, AP2A2, BRD4, KRTAP24-1, KRTAP5-10, KRTAP5-11, KCNK2, OGDH, GTF2F2, RAP1A, ATP6V0A4, ATP6V0A1, ATP6V0A2, CCM2, KRT1, SPTBN1, TFAP2D, REC8,
CABP1, APBA1, LMNB2, KCNC2, GNG7, GNG4, GNG8, ONECUT3, HSF1, TSPAN32, RIOX2, KARS1, ACTR10, CREM, MYL12B, MYL12A, CANX, ABHD6, MAPK14, DTX2P1-UPK3BP1-PMS2P11, RAPGEF4, SLC27A5, PSMB11, LIMS1, SUN3,
POU3F2, POU3F1, SCN3A, NR2E3, JPH2, JPH3, DLG3, AP1S3, PUS1, ETS1, JUN, NPAS4, AP4E1, TSEN34, KRTAP10-8, KRTAP10-5, KRTAP10-4, MED31, KCNJ10, EXOC6B, VAC14, XIAP, VWC2, ATP6V0B, ATP6V0C,
UQCR10, EPN2, TFDP3, TFDP2, TFDP1, SLC8A3, PORCN, CACNA2D2, PIK3R3, PIK3R2, CGN, ARL6IP1, ANKRD1, BIN3, UQCRH, UQCRB, PTPN6, PSMA8, UBR2, UBR1, CCNC, TOMM6, GTF2H2C, ATP6V1C2, PPP1R3B,
ANXA1, ANXA2, SSX2, MRGBP, MED12L, NXF1, HOXD12, LIN52, VPS35, KCTD8, SCLT1, SHISA6, FAAP100, RP9, NUP62CL, KRTAP9-8, KRTAP9-9, KRTAP9-1, KRTAP9-2, KRTAP9-3, KRTAP9-4, KRTAP9-6, KRTAP9-7, TCF12, POLG,
ATP5F1EP2, EPS15, SPIN1, VWC2L, NLRP5, ASCL3, RANBP10, GPD1, GPD2, MYRIP, MED9, PITX1, EYA3, MAFB, RBP4, POLR1A, CTTN, EIF2S1, CACUL1, SNAI3, PVALB, SCIN, DEAF1, KRTAP4-8, KRTAP4-1,
KRTAP4-3, KRTAP4-2, KRTAP4-5, KRTAP4-4, KRTAP4-7, KRTAP4-6, KRTAP12-1, KRTAP12-3, KRTAP12-2, KRTAP12-4, CAMK1G, SDC1, CNTN2, DGKI, FLOT1, FLOT2, ARID5A, EXOC2, EXOC3, EXOC6, EXOC7, EXOC4, EXOC8, ZNF768, KRTAP5-4,
KRTAP5-5, KRTAP5-6, KRTAP5-7, KRTAP5-1, KRTAP5-2, KRTAP5-3, KRTAP5-8, NR4A1, CDK5R1, SLC10A2, KRTAP16-1, DNHD1, CBL, SLC22A6, TPPP, PALS1, GJB7, MAP2K5, SCAP, ETV3, PRPS2, SP3, FBXL12, CREB1, DPYSL2,
DENND4C, PBX2, PBX3, PBX1, UXT, PTGS2, KRT75, KRT74, KRT77, KRT73, KRT72, KRT79, KRT78, PARD6G, PARD6B, PARD6A, LBX1, HBM, WWC1, NAPB, NAPA, CDKN1B, PMS2P1, GNG10, GNG11,
GNG12, GNG13, SEC24A, SEC24B, NECAP1, UVRAG, PFDN1, PFDN5, PFDN4, CCNE1, FERMT1, WWTR1, CRX, GPD1L, BMAL2, SREBF1, PAM16, KCNIP1, RPS6KA1, RPS6KA2, GANAB, SPP2, ZPBP2, TPM4, TPM1,
CCT6B, ATF5, ATF4, ATF1, BSX, EPS8, TRPV4, BIRC3, EIF6, MNS1, KRTAP4-11, KRTAP4-12, PATJ, FMN1, FMN2, MYD88, TNFAIP2, REL, CAD, VAMP3, VAMP4, HSPH1, OOEP, YWHAZ, KCNMB1,
SPECC1L, ATP1B4, PHKG1, ORAI1, EP300, PPP4R3A, PPP4R3B, MED10, MED15, MED19, OLFM3, OLFM2, OLFM1, APEX1, RAB3A, LIN37, AP3D1, CACNA1I, CACNA1A, PRKAB1, HADHB, HADHA, AP1M2, AP1M1, SS18,
GJB3, GJB5, GJB4, SKOR1, GJA10, AIF1L, CPT1C, EPC2, IFT25, P4HA2, P4HA1, PMS2P10, AZGP1, TBX15, LAMC2, PDRG1, AKT1, TOMM20L, ASPM, KCNB1, MAP7D3, MAP7D2, MAP7D1, PDLIM1, TNNI1,
SEC23A, SEC23B, UGT1A6, UGT1A1, DACH1, CRB3, KRTAP10-9, FIP1L1, WHRN, UQCRFS1, VEZT, ANKRD26, JUND, MOCS1, SEPTIN14, DIXDC1, LRRTM4, E2F7, COBL, ACTG1, TRMT61A, TRMT61B, MAP9, AJUBA, E4F1,
CHRNG, NETO1, NETO2, ECSIT, MAPRE3, MAPRE2, MED28, SEPTIN8, SEPTIN5, SEPTIN1, SEPTIN3, ST13, AKT1S1, GCLM, GCLC, MYO7A, NUSAP1, RYR1, RYR3, SACM1L, ATP6V0E1, ATP6V0E2, KNDC1, UQCRC2, UQCRC1,
KHDRBS1, KRTAP10-12, KRTAP10-11, KRTAP10-10, GJA3, GJA4, GJA9, MYBL2, PIGQ, NCBP2L, DNAJC3, NRN1, ATP6V1B2, MEP1A, ATM, PKNOX1, MED13L, PPP1R15B, PRKAG3, E2F5, E2F4, E2F3, E2F2, E2F8, RILP,
ZZZ3, AP1B1, PPP2R5D, PPP2R5E, PPP2R5B, CDX2, NKX2-1, IFT22, TLE1, TLE6, APCS, MLPH, PANX1, SCN4A, CD48, KCNG1, KCNG3, KCNG4, NUBP2, GAS7, CD79B, VBP1, MSX1, MSX2, TAB1,
MIB2, UACA, NPNT, CDK5, RERE, DMBX1, PRKCI, PRKCZ, ILK, PI4K2A, TLR6, SSBP3, CGNL1, ARNT, FKRP, RUNX2, TBX5, SCN7A, PIWIL1, GJD4, GJD2, CDK5R2, EXOC3L4, EXOC3L2, GSC,
CASP14, GSN, IDE, POLD2, GLI3, NR0B2, BARX2, SH2B2, WIPF1, PPM1A, SEPTIN11, AP3B1, AP3B2, ABHD12, ITPR1, PBRM1, GTF2E2, STON1, STON1-GTF2A1L, TIMM23B, HNF1B, POU2F3, ATP6V1G3, ATP6V1G2, ATP6V1G1,
PICALM, GATA6, GATA2, FH, LAMA2, LAMA3, LAMA4, TAF1A, TAF1L, ATP4B, KCND1, KCND2, MAP6D1, ATP6AP1L, PPP2R2B, TTR, SHROOM4, ASB2, DLST, TRIM32, NEURL2, SSX2B, HUS1, CREBBP, KRT81,
KRT83, KRT85, KRT86, TSEN2, RBL1, RBL2, MTF2, KCNQ4, SPCS2, SPCS3, LDB2, LIN9, SATB2, PHF19, ALX1, ALX4, SEPTIN10, HBG2, PANK1, YAP1, PROP1, PRPSAP1, PRPSAP2, SUCLG2, SUCLG1,
HBG1, CPS1, GNGT1, COL14A1, COL9A1, COL12A1, COL9A2, COL9A3, COL8A1, COL16A1, COL1A2, COL11A1, COL11A2, COL5A3, COL4A6, COL4A4, COL4A3, COL4A2, COL11A2P1, COL13A1, COL5A2, COL5A1, COL2A1, COL7A1, COL4A5,
COL1A1, COL6A3, COL3A1, MPHOSPH8, COL15A1, LUM, H2AB1, H2AB3, H2AB2, COL4A1, H2AC25, DCN, TNP1, MACROH2A1, H2BC21, H1-9P, H2BC6, H2BC7, H2BC8, H2BC3, H2BC4, H2BC13, H2BC14, H2BC15, H2BC17,
H2BC9, H2BC10, H2BC11, COL19A1, COL27A1, COL18A1, H2BC1, COL10A1, IRF4, MARCO, H2BC26, MACROH2A2, GLDN, MSR1, COL6A5, EMILIN1, COL17A1, H4C7, TNP2, PRM1, PRM3, PRM2, COL21A1, H3-5, H2AZ2,
H2AX, H2AZ1, H2AJ, COL28A1, FCN3, FCN2, FCN1, COL22A1, H3-4, COL25A1, OTOL1, COLQ, H2BC18, SFTPD, H2BC5, H2BC12, COL26A1, H3C13, H3C14, H3C15, COL8A2, CCBE1, ADIPOQ, CTHRC1, H2AC17,
H2AC16, H2AC13, H2AC12, H2AC15, H2AC14, H2AC8, H2AC7, H2AC11, H2AC1, H2AC6, H2AC4, COLEC12, COLEC10, COLEC11, H2BW2, COL20A1, EDA, H2AC18, H2AC19, MBL2, SCARA3, H2BW1, WDR33, COL6A6, COL23A1,
C1QL1, C1QL2, C1QL3, C1QL4, C1QTNF8, C1QTNF9, C1QTNF2, C1QTNF3, C1QTNF1, C1QTNF6, C1QTNF7, C1QTNF5, H2AC21, H2AC20, MFRP, C1QC, EMILIN2, C1QTNF9B, EMID1, COL24A1, SFTPA2, SFTPA1, H1-6, H1-3, H1-4,
H1-1, H1-5, H1-2, HP1BP3, H1-10, H1-0, H1-8, LOX, SHPRH

Gene set: protein complex
Any macromolecular complex composed (only) of two or more polypeptide subunits along with any covalently attached molecules (such as lipid anchors or oligosaccharide) or non-protein prosthetic groups (such as nucleotides or metal ions). Prosthetic group in this context refers to a tightly bound cofactor. The component polypeptide subunits may be identical. (Gene Ontology, GO_0043234)
